TBX5 (T-box transcription factor 5)
Homo sapiens, ChEA3 tissue library, circulatory

Content: genes co-expressed with the factor in samples of this tissue

Co-expressed genes (300):
CHRM2, NPPA, KCNA5, SGCD, IL5, IGKV1D-13, LRRC53, CORIN, HLF, ASPG, PXDNL, RP11-245G13.1, TMEM182, RP11-108N13.1, PGM5, HCN4, RP11-256K9.1, NDUFAF4P4, RCAN2, PPP1R12B, GNAO1, ZNF75BP, FBXO15, AC024067.1, MYL7,
SGO1P1, FPGT-TNNI3K, ERBB4, RP11-415I12.2, TRDN, RP11-812D23.1, REEP1, CTC-325H20.7, LDB3, BMP2KL, AC005477.1, SPTLC3, ATP5F1AP10, RGS6, RANBP3L, SYNPO2L, MTATP6P22, POTEC, ZNF885P, ZNF559-ZNF177, MAOB, BCO2, TLCD4, RP4-809F4.1, RP11-93L14.1,
LRRC77P, SOX5, OTOGL, MYH6, POF1B, MTND1P16, CTD-2293H3.3, RABGAP1L, FRK, FAM228B, INTU, MAGEE2, ATP1A2, SSPN, MTND3P6, OR51B2, GDAP1L1, C1QTNF7, GRIA1, GPD1L, MRPS36P4, SOX6, FSIP2, IGLV3-27, AP000857.2,
EFHC1, BRIX1P1, ARHGEF9, ZNF471, PURA, IQCF3, OR51A10P, MYOM3, CCDC169, MYL4, ATP9B, SYNPO2, DPY19L2P1, ASTN2, ADAMTSL3, AC006461.2, KIAA1328, GRXCR2, UHRF2P1, RP11-415D17.1, SLC27A6, CASQ2, TMEM212, FITM2, ZSCAN30,
EPHA7, SNX2P2, MB, SMYD1, PBX1, RP11-526A4.1, TPRXL, C1orf105, DLG2, NRXN1, HSPB3, MTCO3P35, CXXC4, HCN1, MIPOL1, SPATA6, PLP1, SPP2, CLN5, CCDC122, KRT8P51, ANO5, DMD, MLYCD, BMS1P2,
ASB2, MTCO1P46, PLEKHA5, WDPCP, DPY19L2, ZNF280D, PGAM2, RP4-775D17.1, PPP1R1C, TAC4, CYP4F11, GAB1, CYP4V2, XAF1, ITGA1, SRD5A1, PDE5A, NOPCHAP1, NFIA, RP1-102G20.2, KPNA5, AGT, TAS2R14, SHD, MGAT4C,
RP11-351O1.3, CCDC144BP, OGN, FCRL5, BMP7, GOLGA8N, IFIT1B, RPL31P20, EPHX2, TBC1D8B, TMEM45A, AC074367.1, LRRC10, BMP5, TNNI1, ESR1, CCDC171, RP11-536C10.3, RP11-656G20.1, SCN7A, CCDC144A, KCTD9P4, PER3, RBFOX1, HJV,
CTB-56J15.1, MYH11, PLXDC2, TTN, ORC4, PPM1A, DSPP, ANO1, ECM2, ZNF536, RP11-504P24.3, RP11-342L8.2, MTRFR, CTB-78O21.1, RCOR3, ZNF441, SLMAP, RP11-65E10.1, WFDC11, MAPK4, SCGN, ROBO2, ABCA10, TAS2R13, RPS4XP5,
GUCY1A2, OR52T1P, GOLGA8J, ZNF480, AC007000.10, TAS2R41, RP11-749H20.3, NT5C1A, HTN3, DPH6, ZNF859P, SORT1, SHC4, ADGRD1, AC104389.31, RPAP2, NEDD4, HEYL, RP11-47I22.4, LCLAT1, CRIPAK, HRNR, EBF1, FGF13, MAGI2,
HTN1, ANTXR1, ABCC9, ABO, MTCO3P19, SCARA5, CSRNP3, BLOC1S6, CYP46A1, NUDT16L2P, RP11-420K10.1, ZNF91, SSBP2, LRRTM3, FBXO25, CFAP69, ANKLE1, DNM3, BMP10, PARM1, SNX18P3, ECHDC2, NEBL, ZNF780B, ATP10B,
GS1-165B14.2, PPP2R2B, C4B, PRDM5, ACTC1, KCNV1, ZDHHC15, CCDC141, LASP1NB, NXNL2, CD180, PPM1L, GFRA1, RP11-1081M5.3, C4A, MTCYBP32, UTS2B, NHLRC2, MITF, FNDC5, SYCP1, RP11-118D22.3, ZNF37A, PAM, SZT2,
CX3CR1, ADAMTS5, GPR26, AP002962.1, FIGN, AC004004.2, JAM2, USH2A, NECAB1, DSC1, EFCAB3, RP11-403E24.1, MORC4, POLR1HASP, AOPEP, CNTNAP2, LECT2, GPR52, TEX35, SCART1, CADM2, DPY19L2P2, SHISA9, VWC2, ABCA6
